Organism: Homo sapiens
Source: DisGeNET, all sources
Class: Disease or Syndrome

Score 0.1 to 0.3 (1):
- FOXP2 (forkhead box P2)

Score below 0.1, mostly text-mined (10):
- CNTNAP2 (contactin associated protein 2)
- FOXP1 (forkhead box P1)
- CALCR (calcitonin receptor)
- CALR (calreticulin)
- CHRNA7 (cholinergic receptor nicotinic alpha 7 subunit)
- FXN (frataxin)
- SLC6A8 (solute carrier family 6 member 8)
- POT1 (protection of telomeres 1)
- AUTS2 (activator of transcription and developmental regulator AUTS2)
- ATP13A4 (ATPase 13A4)

Disease: Speech and language disorder
UMLS: C0023009
